# vascular endothelial growth factor signaling pathway (GO:0038084)

Organism: Rattus norvegicus
Source: miEAA, GO Annotations indirect mature

microRNAs (4):
rno-miR-150-5p, rno-miR-203a-3p, rno-miR-29a-3p, rno-miR-29b-3p
